lateral geniculate nucleus development (GO:0021771)
Mus musculus, miEAA, GO Annotations indirect mature

microRNAs (2):
mmu-miR-7b-5p, mmu-miR-1958
